Aneurinibacillus thermoaerophilus: curated Gene Ontology annotations
Source: UniProt-GOA
Evidence codes: IDA direct assay; ISS sequence or structural similarity

D-glycero-beta-D-manno-heptose 1,7-bisphosphate 7-phosphatase activity (molecular function, GO:0034200)
- gmhB (D-glycero-alpha-D-manno-heptose-1,7-bisphosphate 7-phosphatase): enables, ISS

GDP-4-dehydro-6-deoxy-D-mannose reductase activity (molecular function, GO:0033705)
- rmd (GDP-6-deoxy-D-mannose reductase): enables, IDA PMID:11096116

magnesium ion binding (molecular function, GO:0000287)
- gmhB: enables, ISS

oxidoreductase activity (molecular function, GO:0016491)
- rmd: enables, IDA PMID:11096116

zinc ion binding (molecular function, GO:0008270)
- gmhB: enables, ISS
